pkceta
Homo sapiens, Harmonizome dataset GeneRIF Biological Term Annotations

Set type: biological term
Association: gene-biological term associations from literature-supported statements describing functions of genes
Measurement: association by literature curation

Genes (19):
- PRKD3 (protein kinase D3)
- PRKCA (protein kinase C alpha)
- LORICRIN (loricrin cornified envelope precursor protein)
- SLC9A3 (solute carrier family 9 member A3)
- MAPK8 (mitogen-activated protein kinase 8)
- RALA (RAS like proto-oncogene A)
- PRKD1 (protein kinase D1)
- PRKCQ (protein kinase C theta)
- PRKCE (protein kinase C epsilon)
- MTOR (mechanistic target of rapamycin kinase)
- PDPK1 (3-phosphoinositide dependent protein kinase 1)
- GNB1 (G protein subunit beta 1)
- PRKCD (protein kinase C delta)
- CCNE1 (cyclin E1)
- CDK2 (cyclin dependent kinase 2)
- PRKCH (protein kinase C eta)
- PLCB3 (phospholipase C beta 3)
- GNG2 (G protein subunit gamma 2)
- IGF1 (insulin like growth factor 1)
